Organism: Homo sapiens
Source: Harmonizome dataset HPO Gene-Disease Associations
Set type: phenotype
Association: gene-phenotype associations by mapping disease genes to disease phenotypes
Measurement: association by data aggregation

Genes (56):
ADAMTS2, AIP, ALAD, ALDH18A1, ARMC5, B3GALT6, B4GALT7, CHUK, COL1A1, COL1A2, COL3A1, COL5A1, COL5A2, COL7A1, CPOX, CTC1, EDA, EDAR, EDARADD, FERMT1, FLNA, GNAS, GNPTAB, GORAB, HFE,
KRT2, LIFR, LMNA, MTAP, NFIX, NSDHL, ORC1, PDE11A, PDE8B, PEPD, PIK3R1, PLOD1, PORCN, PPOX, PRKAR1A, PROC, PROS1, PTDSS1, PYCR1, SATB2, SLC2A10, SLC39A13, SOX18, TGFBR1, TGFBR2,
TNXB, TP63, TRAF6, UBE3B, UROD, ZMPSTE24

Set: thin skin
Reduction in thickness of the skin, generally associated with a loss of suppleness and elasticity of the skin. (Human Phenotype Ontology, HP_0000963)
Link: http://compbio.charite.de/hpoweb/showterm?id=HP:0000963
